Organism: Homo sapiens
Source: ChEA3 tissue library, heart
Content: genes co-expressed with the factor in samples of this tissue

Co-expressed genes (300):
SMNDC1, SNRNP27, CNIH4, ZNF706, STK24, DIMT1, EIF3J, PPP2R5E, CWC27, UBE2D3, VCF1, SAV1, GGNBP2, EI24, ZCRB1, RAB11A, METTL5, UBL3, RAB1A, RTRAF, RNF114, SYF2, CHMP2B, POMP, TSN,
TBPL1, PERP, FRG1, VAPA, RHEB, MEAF6, ERP44, EBAG9, TCP1, IER3IP1, TOMM22, CTBP2, TTF1, GTPBP8, GTF2F2, RNF7, ATG12, NGDN, SFT2D1, DNAJC2, SPTSSA, C1D, FBXO45, SMAP1, RAB9A,
TFB1M, AK6, CCNY, DNAJC25, RIPK2, DRAM2, CCDC174, RBM17, GTF2H5, UBE2R2, GGPS1, GRSF1, SYS1, EIF2AK1, SPATS2L, ALKBH1, RPL36AL, MRPL51, PDCD2, MRPL3, SPCS2, CMC1, NOL7, PSMA4, MBD4,
TRMT6, RBM7, MIF4GD, CHMP5, ZCCHC10, NUFIP1, ZC3H15, UQCC6, RWDD1, DNAJC8, TRMT10C, OSER1, PFDN4, TMEM11, CNOT7, FBXO11, ISY1, RPUSD4, NSA2, PSME3IP1, LSM8, TMCO1, SLC25A26, UFM1, PSMC1,
ABT1, SNRPB2, ANAPC10, PTRHD1, ESF1, TAF3, SUMO1, ENY2, MRPL22, HINT1, SNU13, EMC8, IL18BP, ARL3, SS18L2, SREK1IP1, TMA16, EIF2S2, RPF1, NR2C2AP, ACOT13, TXNL4A, CRIPT, PLAAT3, VPS72,
MFF, VCF2, PSMA5, LSM6, PHYKPL, DHRSX, PSMA7, DYNC1I2, APEX2, CTC-479C5.12, METAP2, DNAJC21, GID8, SNRPG, PPP3CA, TYW2, SEM1, CYP2R1, SUMO3, SUB1, WIPF2, TRMT112, CCDC59, AAGAB, KDSR,
CSNK2B, GTPBP4, LYRM4, TPD52, TBCA, MRPS21, MRPL13, NDUFC2, TENT4B, CAAP1, NUDCD2, NSUN5, EIF3H, LARP1B, RNASEH1, FAM222B, MRPS33, DEDD, PPIG, ZCCHC9, PPT2, TXNDC17, TOMM7, DDX27, PET100,
RAB12, TIMM22, MESD, AHCYL1, RBIS, C1orf52, POLR3H, MYCBP, SUMO2, CISD2, YWHAB, SRP72, MRPL11, C18ORF21, OGFOD1, PRKAR2A, SNRPF, IMMP2L, BBIP1, FAM3C, ACP1, ISCA2, TSLIG3B, TPMT, UBA52,
JAGN1, TUBGCP4, RPA3, MKRN2, TRAPPC2B, CYB5A, COMMD6, CCZ1B, TIMM29, SPRYD7, PSMC6, BRF2, POLR2F, GATC, CENATAC, COX7A2L, BAG2, DAP3, AP4M1, MORF4L1, CCDC25, ORMDL2, CWC22, PIN4, TMEM220,
ARSG, PSMD1, PNO1, TIMM17A, BLOC1S2, MRPL52, RPUSD2, PYROXD1, AIDA, PUS3, SPAG8, URI1, CETN2, CNOT9, ATG5, PGRMC2, NIT2, RP11-345J4.5, CNIH1, MAIP1, MRPS17, ATMIN, COA8, PIGM, PAX6,
MED10, C5orf22, STK16, UBE2G1, RAD9A, CHCHD1, CCNI, C1orf56, DBR1, BRD7, TM9SF2, SCO1, EEF1AKMT1, TMEM79, SNRPD1, PSMA3, MIEN1, PWP1, LCMT2, DENR, PPP2CA, PSENEN, AMZ2P1, BOLA2, SERP1,
HIKESHI, KCNMB3, GCC1, RP9, ARMC1, CHMP4B, PLAA, CAMK2N1, RPS26, LRRC28, CCNI2, GSPT2, P2RY11, PARK7, NR1I3, SELENOH, USP7, EGFL8, RAE1, RPS14, AGFG1, ERP29, BRIX1, MED7, RPL34

Transcription factor: KCMF1 (potassium channel modulatory factor 1)
